# N-methyl-N-nitro-N'-nitrosoguanidine (MNNG)

Organism: Homo sapiens
Source: miEAA, SM2miR mature

microRNAs (1):
- hsa-miR-21-5p
